Tcfl5 (transcription factor-like 5 (basic helix-loop-helix))
Mus musculus, TransmiR v3, ChIP-seq

Level 1: binding at a predicted promoter (148):
- mmu-mir-12192
- mmu-mir-1249
- mmu-mir-1938
- mmu-mir-124-2
- mmu-mir-721
- mmu-mir-1931
- mmu-mir-12193
- mmu-mir-5130
- mmu-mir-3075
- mmu-mir-125b-1
- mmu-let-7i
- mmu-mir-153
- mmu-mir-7048
- mmu-mir-6335
- mmu-mir-32
- mmu-mir-3079
- mmu-mir-1199
- mmu-mir-690
- mmu-mir-26b
- mmu-mir-212
- mmu-mir-187
- mmu-mir-7012
- mmu-mir-107
- mmu-mir-7242
- mmu-mir-497b
- mmu-mir-7021
- mmu-mir-9-3
- mmu-mir-8104
- mmu-mir-1224
- mmu-mir-6929
- mmu-mir-12180
- mmu-mir-504
- mmu-mir-23b
- mmu-mir-124-3
- mmu-mir-5627
- mmu-mir-7088
- mmu-mir-6906
- mmu-mir-1934
- mmu-mir-27b
- mmu-mir-3092
- mmu-mir-219a-1
- mmu-mir-5618
- mmu-mir-132
- mmu-mir-12181
- mmu-mir-3960
- mmu-mir-5131
- mmu-mir-6537
- mmu-mir-1900
- mmu-mir-8109
- mmu-mir-7017
- mmu-mir-5113
- mmu-mir-6896
- mmu-mir-692-2
- mmu-mir-326
- mmu-mir-301a
- mmu-mir-7077
- mmu-mir-9b-3
- mmu-mir-6939
- mmu-mir-1933
- mmu-mir-692-3
- mmu-mir-7008
- mmu-mir-8116
- mmu-mir-5123
- mmu-mir-5104b
- mmu-mir-7040
- mmu-mir-762
- mmu-mir-6900
- mmu-mir-342
- mmu-mir-12197
- mmu-mir-6934
- mmu-mir-1893
- mmu-mir-9718
- mmu-mir-3074-2
- mmu-mir-6943
- mmu-mir-8110
- mmu-mir-1970b
- mmu-mir-804
- mmu-mir-8107
- mmu-mir-12201
- mmu-mir-7227
- mmu-mir-6935
- mmu-mir-7078
- mmu-mir-138-2
- mmu-mir-6948
- mmu-mir-5620
- mmu-mir-1946b
- mmu-mir-7235
- mmu-mir-24-1
- mmu-mir-7224
- mmu-mir-6546
- mmu-mir-3086
- mmu-mir-449a
- mmu-mir-5621
- mmu-mir-3057
- mmu-mir-196a-1
- mmu-mir-7075
- mmu-mir-9b-1
- mmu-mir-2861
- mmu-mir-484
- mmu-mir-3473c
- mmu-mir-6994
- mmu-mir-7053
- mmu-mir-3083b
- mmu-mir-5128
- mmu-mir-3083
- mmu-mir-7654
- mmu-mir-6539
- mmu-mir-677
- mmu-mir-3098
- mmu-mir-3064
- mmu-mir-5119
- mmu-mir-124-1
- mmu-mir-12194
- mmu-mir-100
- mmu-mir-7119
- mmu-mir-1945
- mmu-mir-3063
- mmu-mir-7038
- mmu-mir-688
- mmu-mir-101c
- mmu-mir-6538
- mmu-mir-12185
- mmu-mir-8105
- mmu-mir-16-1
- mmu-mir-700
- mmu-mir-449c
- mmu-mir-21a
- mmu-mir-26a-1
- mmu-mir-12188
- mmu-mir-7032
- mmu-mir-15a
- mmu-mir-6951
- mmu-mir-615
- mmu-mir-1970c
- mmu-mir-7660
- mmu-mir-9768
- mmu-mir-6897
- mmu-mir-125b-2
- mmu-mir-3078
- mmu-mir-1901
- mmu-mir-5135
- mmu-mir-6990
- mmu-let-7a-2
- mmu-mir-3099
- mmu-mir-449b
- mmu-mir-5624
- mmu-mir-676
- mmu-mir-7027

Level 2: binding at a promoter supported by high-throughput data (321):
mmu-mir-6998, mmu-mir-7071, mmu-mir-6946, mmu-mir-669a-3, mmu-mir-6968, mmu-mir-669m-1, mmu-mir-1b, mmu-mir-8093, mmu-mir-669g, mmu-mir-19a, mmu-mir-6402, mmu-mir-98, mmu-mir-669a-5, mmu-mir-6997, mmu-mir-669a-4, mmu-mir-7068, mmu-mir-1958, mmu-mir-6371, mmu-mir-31, mmu-mir-669l, mmu-mir-466c-2, mmu-mir-6910, mmu-mir-669a-2, mmu-mir-467a-3, mmu-mir-669h,
mmu-mir-466d, mmu-mir-7118, mmu-mir-106b, mmu-mir-9-1, mmu-mir-466c-3, mmu-mir-6964, mmu-mir-669a-10, mmu-mir-7578, mmu-mir-669e, mmu-mir-6932, mmu-mir-3084-1, mmu-mir-5121, mmu-mir-33, mmu-mir-297c, mmu-mir-6954, mmu-mir-6925, mmu-mir-7020, mmu-mir-467a-8, mmu-mir-7049, mmu-mir-669a-6, mmu-mir-6987, mmu-mir-92a-2, mmu-mir-7089, mmu-mir-5622, mmu-mir-101b,
mmu-mir-7045, mmu-mir-103-1, mmu-mir-1948, mmu-mir-6407, mmu-mir-3967, mmu-mir-467a-6, mmu-mir-3572, mmu-mir-1668, mmu-mir-15b, mmu-mir-6938, mmu-mir-7065, mmu-mir-669d, mmu-mir-7116, mmu-mir-7669, mmu-mir-6979, mmu-mir-1894, mmu-mir-704, mmu-mir-3068, mmu-mir-7666, mmu-mir-669a-1, mmu-mir-30e, mmu-mir-7016, mmu-mir-6960, mmu-mir-7003, mmu-mir-1951,
mmu-mir-1927, mmu-mir-5116, mmu-mir-6387, mmu-mir-18b, mmu-mir-5616, mmu-mir-7650, mmu-mir-5125, mmu-mir-7000, mmu-mir-1192, mmu-mir-6911, mmu-mir-669a-7, mmu-mir-7067, mmu-mir-6418, mmu-mir-6970, mmu-mir-93, mmu-mir-1291, mmu-mir-7039, mmu-mir-467a-1, mmu-mir-6942, mmu-mir-339, mmu-mir-7238, mmu-mir-466g, mmu-mir-7219, mmu-mir-18a, mmu-mir-466b-5,
mmu-mir-34b, mmu-mir-3473e, mmu-mir-7081, mmu-mir-297b, mmu-mir-6902, mmu-mir-5623, mmu-mir-466b-4, mmu-mir-340, mmu-mir-1892, mmu-mir-7028, mmu-mir-8102, mmu-mir-467a-10, mmu-mir-466e, mmu-mir-7034, mmu-mir-697, mmu-mir-3094, mmu-mir-466b-6, mmu-mir-466m, mmu-mir-6898, mmu-mir-3067, mmu-mir-669o, mmu-mir-181c, mmu-mir-669k, mmu-mir-6908, mmu-mir-7658,
mmu-mir-467a-5, mmu-mir-7029, mmu-mir-6993, mmu-mir-6967-1, mmu-mir-7662, mmu-mir-6965, mmu-mir-7663, mmu-mir-34c, mmu-mir-8097, mmu-mir-19b-1, mmu-mir-669a-8, mmu-mir-20a, mmu-mir-466b-7, mmu-mir-22, mmu-mir-7a-1, mmu-mir-466b-8, mmu-mir-6958, mmu-mir-6988, mmu-mir-30d, mmu-mir-1956, mmu-mir-8092, mmu-mir-693, mmu-mir-3569, mmu-mir-467a-2, mmu-mir-3093,
mmu-mir-5134, mmu-mir-8100, mmu-mir-7225, mmu-mir-8118, mmu-mir-872, mmu-mir-1929, mmu-mir-1191a, mmu-mir-7673, mmu-mir-719, mmu-mir-7665, mmu-mir-425, mmu-mir-6384, mmu-mir-6907, mmu-mir-3474, mmu-mir-466b-2, mmu-mir-6913, mmu-mir-467e, mmu-mir-466p, mmu-mir-7054, mmu-mir-3082, mmu-mir-7687, mmu-mir-6952, mmu-mir-467c, mmu-mir-7675, mmu-mir-30c-1,
mmu-mir-3062, mmu-mir-6971, mmu-mir-3113, mmu-mir-1898, mmu-mir-760, mmu-mir-7682, mmu-mir-7033, mmu-mir-671, mmu-mir-3077, mmu-mir-186, mmu-mir-7026, mmu-mir-669f, mmu-mir-6403, mmu-mir-466h, mmu-mir-669m-2, mmu-mir-1936, mmu-mir-6345, mmu-mir-6903, mmu-mir-467b, mmu-mir-331, mmu-mir-7051, mmu-mir-761, mmu-mir-7655, mmu-mir-5619, mmu-mir-1960,
mmu-mir-6937, mmu-mir-17, mmu-mir-466l, mmu-mir-669b, mmu-mir-6921, mmu-mir-7647, mmu-mir-7243, mmu-let-7f-2, mmu-mir-7070, mmu-mir-7674, mmu-mir-148a, mmu-mir-467d, mmu-mir-467a-7, mmu-mir-25, mmu-mir-466a, mmu-mir-709, mmu-mir-5100, mmu-mir-1950, mmu-mir-6975, mmu-mir-7037, mmu-mir-6931, mmu-mir-8094, mmu-mir-6953, mmu-mir-669p-1, mmu-mir-297a-2,
mmu-mir-7024, mmu-mir-466f-3, mmu-mir-702, mmu-mir-7115, mmu-mir-1839, mmu-mir-30a, mmu-mir-7237, mmu-mir-92b, mmu-mir-3535, mmu-mir-16-2, mmu-mir-7059, mmu-mir-669c, mmu-mir-466f-2, mmu-mir-191, mmu-mir-6912, mmu-mir-181d, mmu-mir-6977, mmu-mir-3069, mmu-mir-7036a, mmu-mir-297a-4, mmu-mir-1957a, mmu-mir-877, mmu-mir-5133, mmu-mir-7015, mmu-mir-6391,
mmu-mir-7073, mmu-mir-7082, mmu-mir-106a, mmu-mir-7653, mmu-mir-7672, mmu-mir-7060, mmu-mir-6399, mmu-mir-669j, mmu-mir-92a-1, mmu-mir-297a-3, mmu-mir-8090, mmu-mir-147, mmu-mir-320, mmu-mir-3076, mmu-mir-664, mmu-mir-491, mmu-mir-1190, mmu-mir-6541, mmu-mir-1943, mmu-mir-7018, mmu-mir-466o, mmu-mir-466c-1, mmu-mir-6986, mmu-mir-8098, mmu-mir-669i,
mmu-mir-7661, mmu-mir-686, mmu-mir-345, mmu-mir-6930, mmu-mir-7061, mmu-mir-3084-2, mmu-mir-155, mmu-mir-669p-2, mmu-mir-669a-12, mmu-mir-30c-2, mmu-mir-6922, mmu-mir-6516, mmu-mir-6904, mmu-mir-692-1, mmu-mir-7063, mmu-mir-3101, mmu-mir-466b-3, mmu-mir-343, mmu-mir-717, mmu-mir-19b-2, mmu-mir-7052, mmu-mir-363, mmu-mir-7042, mmu-mir-20b, mmu-mir-7031,
mmu-mir-350, mmu-mir-466n, mmu-mir-7069, mmu-mir-6967-2, mmu-mir-7670, mmu-mir-219c, mmu-mir-5710, mmu-mir-466b-1, mmu-mir-324, mmu-mir-7004, mmu-mir-7084, mmu-mir-466f-1, mmu-mir-669a-11, mmu-mir-3971, mmu-mir-7074, mmu-mir-467a-9, mmu-mir-669d-2, mmu-mir-7079, mmu-mir-669a-9, mmu-mir-3066, mmu-mir-467a-4
